Organism: Rattus norvegicus
Source: NCI-Nature Pathway Interaction Database, Enrichment Map gene sets
Note: members projected from human orthologs

Genes (37):
- Nckap1 (NCK-associated protein 1)
- Myl2 (myosin light chain 2)
- Nectin2 (nectin cell adhesion molecule 2)
- Afdn (afadin, adherens junction formation factor)
- Egfr (epidermal growth factor receptor)
- Aqp5 (aquaporin 5)
- Efna1 (ephrin A1)
- Nck1 (NCK adaptor protein 1)
- Enah (ENAH, actin regulator)
- Myo6 (myosin VI)
- Igf1 (insulin-like growth factor 1)
- Aqp3 (aquaporin 3 (Gill blood group))
- Lima1 (LIM domain and actin binding 1)
- Cdh1 (cadherin 1)
- Zyx (zyxin)
- Rhoa (ras homolog family member A)
- Abi1 (abl-interactor 1)
- Vasp (vasodilator-stimulated phosphoprotein)
- Stx4 (syntaxin 4)
- Actn1 (actinin, alpha 1)
- Epha2 (Eph receptor A2)
- Hgf (hepatocyte growth factor)
- Egf (epidermal growth factor)
- Met (MET proto-oncogene, receptor tyrosine kinase)
- Ctnnb1 (catenin beta 1)
- Exoc3 (exocyst complex component 3)
- Kifc3 (kinesin family member C3)
- Diaph1 (diaphanous-related formin 1)
- Igf1r (insulin-like growth factor 1 receptor)
- Pip5k1c (phosphatidylinositol-4-phosphate 5-kinase type 1 gamma)
- Ctnna1 (catenin alpha 1)
- Mgat3 (beta-1,4-mannosyl-glycoprotein 4-beta-N-acetylglucosaminyltransferase)
- Vcl (vinculin)
- Arf6 (ARF GTPase 6)
- Ctnnd1 (catenin delta 1)
- Git1 (GIT ArfGAP 1)
- Lpp (LIM domain containing preferred translocation partner in lipoma)

Pathway: Stabilization and expansion of the E-cadherin adherens junction
